# Agammaglobulinemia

Organism: Homo sapiens
Source: Enrichr library DisGeNET
Set type: genes associated with a disease
Resource: https://www.disgenet.org

Genes (27):
- APCS (amyloid P component, serum)
- BCR (BCR activator of RhoGEF and GTPase)
- BLNK (B cell linker)
- BTK (Bruton tyrosine kinase)
- CD19 (CD19 molecule)
- CD40LG (CD40 ligand)
- CD79A (CD79a molecule)
- CD79B (CD79b molecule)
- CIITA (class II major histocompatibility complex transactivator)
- IGHM (immunoglobulin heavy constant mu)
- IGLL1 (immunoglobulin lambda like polypeptide 1)
- IKBKB (inhibitor of nuclear factor kappa B kinase subunit beta)
- IL10 (interleukin 10)
- IL2RG (interleukin 2 receptor subunit gamma)
- IL6 (interleukin 6)
- LRRC8A (leucine rich repeat containing 8 VRAC subunit A)
- PIK3R1 (phosphoinositide-3-kinase regulatory subunit 1)
- POU2AF1 (POU class 2 homeobox associating factor 1)
- RFX5 (regulatory factor X5)
- RFXANK (regulatory factor X associated ankyrin containing protein)
- RFXAP (regulatory factor X associated protein)
- SH2D1A (SH2 domain containing 1A)
- SLC3A2 (solute carrier family 3 member 2)
- TCF3 (transcription factor 3)
- TLR8 (toll like receptor 8)
- TNF (tumor necrosis factor)
- TNFRSF11A (TNF receptor superfamily member 11a)
